Organism: Homo sapiens
Source: MSigDB 2026.2.Hs, Reactome pathways

Members (6):
FASTKD2, FASTKD4, FASTK, MT-RNR1, FASTKD5, MT-RNR2

Gene set: REACTOME_FASTK_FAMILY_PROTEINS_REGULATE_PROCESSING_AND_STABILITY_OF_MITOCHONDRIAL_RNAS
FASTK family proteins regulate processing and stability of mitochondrial RNAs
Exact source: R-HSA-9837092
